# rhabdomyosarcoma

Organism: Rattus norvegicus
Source: Rat Genome Database disease ontology annotations
Evidence codes: IDA direct assay; IEP expression pattern; ISO sequence orthology

A skeletal muscle cancer that arise from skeletal muscle progenitors.

Genes annotated directly (35):
- Alk (ALK receptor tyrosine kinase): ISO from ClinVar
- Angpt2 (angiopoietin 2): IEP PMID:17849463
- Brca2 (BRCA2, DNA repair associated): ISO from ClinVar PMID:10188893
- Cad (carbamoyl-phosphate synthetase 2, aspartate transcarbamylase, and dihydroorotase): IEP PMID:7053379
- Cbl (Cbl proto-oncogene): ISO from ClinVar PMID:17446348
- Cdkn2a (cyclin-dependent kinase inhibitor 2A): IDA PMID:21565688
- Cnr1 (cannabinoid receptor 1): ISO from CTD PMID:19509271
- Ctnnb1 (catenin beta 1): ISO from ClinVar PMID:10213482
- Dicer1 (dicer 1 ribonuclease III): ISO from ClinVar PMID:15242644
- Fbxw7 (F-box and WD repeat domain containing 7): ISO from ClinVar PMID:24436047
- Fgfr4 (fibroblast growth factor receptor 4): ISO from ClinVar PMID:19809159
- Igf2 (insulin-like growth factor 2): ISO from CTD PMID:7981680
- Kras (KRAS proto-oncogene, GTPase): ISO from ClinVar PMID:15696205
- Msh6 (mutS homolog 6): ISO from ClinVar PMID:21520333
- Mtor (mechanistic target of rapamycin kinase): ISO from ClinVar PMID:27993330
- Myc (MYC proto-oncogene, bHLH transcription factor): ISO from ClinVar PMID:27993330
- Nf1 (neurofibromin 1): ISO from ClinVar PMID:10094256
- Notch1 (notch receptor 1): ISO from ClinVar PMID:11003647
- Nras (NRAS proto-oncogene, GTPase): ISO from ClinVar PMID:10574788
- Pik3ca (phosphatidylinositol-4,5-bisphosphate 3-kinase, catalytic subunit alpha): ISO from ClinVar PMID:20593314
- Pms2 (PMS1 homolog 2, mismatch repair system component): ISO from CTD PMID:19293170
- Ptch1 (patched 1): ISO from ClinVar; ISO from CTD PMID:19155313; ISO PMID:19321799
- Ptma (prothymosin alpha): ISO from CTD PMID:16669873
- Ptprs (protein tyrosine phosphatase, receptor type, S): ISO from ClinVar PMID:27993330
- Raf1 (Raf-1 proto-oncogene, serine/threonine kinase): ISO from ClinVar PMID:16266992
- Rbm10 (RNA binding motif protein 10): ISO from ClinVar PMID:21910224
- Rest (RE1-silencing transcription factor): ISO from ClinVar PMID:26551668
- Rras2 (RAS related 2): ISO from ClinVar PMID:17656362
- Sdha (succinate dehydrogenase complex flavoprotein subunit A): ISO from ClinVar PMID:20484225
- Sdhc (succinate dehydrogenase complex subunit C): ISO from ClinVar PMID:23083876
- Slc22a18 (solute carrier family 22, member 18): ISO from ClinVar
- Sufu (SUFU negative regulator of hedgehog signaling): ISO from ClinVar PMID:16294371
- Timm10 (translocase of inner mitochondrial membrane 10): ISO from CTD PMID:16669873
- Tp53 (tumor protein p53): ISO from ClinVar PMID:10411893
- Vegfa (vascular endothelial growth factor A): ISO from CTD PMID:16116481

Further genes annotated to more specific terms (21):
Acvr1 Arid1a Bcor Braf Bub1b Ctcf Dmd Ep300 Fgfr1 Foxo1 Lrp1b Map2k1 Myod1 Pax3 Pax7 Ptpn11 Setd2 Smarca4 Tp73 Wwtr1 Yap1

Identifier: DOID:3247
Synonyms: rhabdomyosarcomas
Parent terms: is a skeletal muscle cancer
Child terms with annotated genes: embryonal rhabdomyosarcoma (27); spindle cell rhabdomyosarcoma (1); alveolar rhabdomyosarcoma (13)
